# ZNF346-IT1

Organism: Homo sapiens
Source: miEAA, NPInter mature

microRNAs (2):
- hsa-miR-106a-3p
- hsa-miR-488-3p
